GO0032045 guanyl nucleotide exchange factor complex
Homo sapiens, miEAA, miRWalk GO mature

microRNAs (9):
hsa-miR-337-3p, hsa-miR-130b-3p, hsa-miR-16-5p, hsa-miR-128-3p, hsa-miR-93-5p, hsa-miR-26b-5p, hsa-let-7e-5p, hsa-miR-124-3p, hsa-miR-21-5p
